Organism: Homo sapiens
Source: miEAA, miRTarBase mature

microRNAs (11):
- hsa-let-7a-5p
- hsa-let-7e-5p
- hsa-miR-18a-3p
- hsa-miR-23b-3p
- hsa-miR-328-3p
- hsa-miR-582-3p
- hsa-miR-590-3p
- hsa-miR-615-3p
- hsa-miR-676-5p
- hsa-miR-93-5p
- hsa-miR-98-5p

microRNA set: MED13L
